Neoplastic disease
Homo sapiens, Enrichr library DisGeNET

Set type: genes associated with a disease
Resource: https://www.disgenet.org

Genes (30):
- STS (steroid sulfatase)
- CTBP2 (C-terminal binding protein 2)
- RAF1 (Raf-1 proto-oncogene, serine/threonine kinase)
- ASPSCR1 (ASPSCR1 tether for SLC2A4, UBX domain containing)
- PYCARD (PYD and CARD domain containing)
- IDH1 (isocitrate dehydrogenase (NADP(+)) 1)
- DDX41 (DEAD-box helicase 41)
- PDXP (pyridoxal phosphatase)
- RASSF1 (Ras association domain family member 1)
- CBFB (core-binding factor subunit beta)
- CLDN18 (claudin 18)
- HRAS (HRas proto-oncogene, GTPase)
- KRAS (KRas proto-oncogene, GTPase)
- FIP1L1 (factor interacting with PAPOLA and CPSF1)
- IL6 (interleukin 6)
- RNF43 (ring finger protein 43)
- KIT (KIT proto-oncogene, receptor tyrosine kinase)
- SRY (sex determining region Y)
- ABL1 (ABL proto-oncogene 1, non-receptor tyrosine kinase)
- PDGFRA (platelet derived growth factor receptor alpha)
- ACAD8 (acyl-CoA dehydrogenase family member 8)
- SMARCA4 (SWI/SNF related BAF chromatin remodeling complex subunit ATPase 4)
- FGFR1 (fibroblast growth factor receptor 1)
- TFE3 (transcription factor binding to IGHM enhancer 3)
- F11R (F11 receptor)
- MIR4728 (microRNA 4728)
- MIR525 (microRNA 525)
- ZHX2 (zinc fingers and homeoboxes 2)
- MAP2K7 (mitogen-activated protein kinase kinase 7)
- BRAF (B-Raf proto-oncogene, serine/threonine kinase)
